Transcription factor: SEP2 (AT3G02310)
Species: Arabidopsis thaliana
Database: AGRIS AtRegNet

Unconfirmed direct targets, activated, PMID 25265867 (1):
- VND7 (vascular related NAC-domain protein 7)
